Compound: vilazodone
Species: Homo sapiens
Database: DrugCentral

Targets (13):
- ADRA2B (adrenoceptor alpha 2B): pIC50 5.22; gpcr
- SLC6A4 (solute carrier family 6 member 4): inhibitor; mechanism of action; pIC50 9.3; transporter
- DRD3 (dopamine receptor D3): agonist; pIC50 7.15; gpcr
- ADRA2A (adrenoceptor alpha 2A): pIC50 5.22; gpcr
- ADRA1A (adrenoceptor alpha 1A): pIC50 5.7; gpcr
- HTR4 (5-hydroxytryptamine receptor 4): agonist; pIC50 6.6; gpcr
- HRH1 (histamine receptor H1): agonist; pIC50 6.5; gpcr
- HTR1A (5-hydroxytryptamine receptor 1A): agonist; mechanism of action; pKi 9.7; gpcr
- ADRA1B (adrenoceptor alpha 1B): pIC50 5.7; gpcr
- HTR7 (5-hydroxytryptamine receptor 7): pKi 5.41; gpcr
- ADRA1D (adrenoceptor alpha 1D): pIC50 5.7; gpcr
- ADRA2C (adrenoceptor alpha 2C): pIC50 5.22; gpcr
- DRD2 (dopamine receptor D2): agonist; pIC50 6.18; gpcr
